induction by virus of host apoptotic process (GO:0019051)
Mus musculus, miEAA, GO Annotations indirect mature

microRNAs (26):
- mmu-miR-344-3p
- mmu-miR-654-3p
- mmu-miR-500-3p
- mmu-miR-338-5p
- mmu-miR-3071-5p
- mmu-miR-29b-3p
- mmu-miR-466q
- mmu-miR-24-3p
- mmu-miR-425-5p
- mmu-miR-878-5p
- mmu-miR-344c-3p
- mmu-miR-329-3p
- mmu-miR-466i-3p
- mmu-miR-1188-5p
- mmu-miR-541-5p
- mmu-miR-10a-5p
- mmu-miR-106b-5p
- mmu-miR-1941-5p
- mmu-miR-466d-5p
- mmu-miR-362-3p
- mmu-miR-17-5p
- mmu-miR-501-3p
- mmu-miR-9-5p
- mmu-miR-466i-5p
- mmu-miR-466k
- mmu-miR-466l-5p
